Organism: Homo sapiens
Source: Harmonizome dataset DGIdb Drug Targets 2026
Set type: drug
Association: protein-drug associations by data aggregation and curation
Measurement: association by data aggregation

Genes (1):
NR3C1

Gene set: FLUTICASONE FUROATE
A trifluorinated corticosteroid that consists of 6alpha,9-difluoro-11beta,17alpha-dihydroxy-17beta-{[(fluoromethyl)sulfanyl]carbonyl}-16-methyl-3-oxoandrosta-1,4-diene bearing a 2-furoyl substituent at position 17. Used in combination with vilanterol trifenate for treatment of bronchospasm associated with chronic obstructive pulmonary disease. (Chemical Entities of Biological Interest Ontology, CHEBI_74899)
Link: https://dgidb.org/results?searchType=drug&searchTerms=FLUTICASONE FUROATE
